Organism: Homo sapiens
Source: ChEA3 tissue library, all tissues
Content: genes co-expressed with the factor in samples of this tissue

Co-expressed genes (300):
RAP1B, MYB, CDK6, CITED2, DIMT1, CD164, ESYT2, IRAK3, GOLGA8N, RREB1, FOSL2, ETV6, MACROH2A1, TFEC, BMP2K, ARHGEF6, MED13L, NCKAP1L, ABCC1, GNA15, ANKRD28, CHST11, STING1, ELF4, MBNL1,
SERPINB1, DOCK2, TPT1, NFKBIZ, MYO9B, PARVG, SPN, IKZF1, ARHGEF2, RP11-488L18.4, SYNE3, ETS2, MCL1, ATP11B, NRROS, LRRFIP1, TBC1D2B, SERTAD2, TTC7A, RUNX2, STAT6, MEF2D, TLN1, PIEZO1, PPP6R1,
MSN, LGALS9, PPTC7, MYH9, MAPKAPK2, RFLNB, TEP1, C11orf21, TGFB1, ARHGAP4, MLXIP, CERKL, CHPF2, AHR, FAM120A, GRK2, CSGALNACT2, LAIR1, FLT3, KDM2A, PLCB2, MYADM, HDAC7, DENND3, ATP8B4,
EMB, GCSAML, FLI1, PLEK, RAB44, ANTXR2, LPCAT2, TGOLN2, TRAPPC10, EHBP1L1, ANKLE2, LATS2, CD44, CSRNP1, CAT, GOLGA8J, ATP2B4, ATP2A3, LGALS8, FBRS, MAN2B1, SYK, CIITA, SBNO2, BAHCC1,
DOCK8, FGFR1OP2, TMEM123, DNAH1, STAT5A, LCP2, NR3C1, MYO18A, MBD2, DOCK11, ELF1, ZNF469, SMG1, UNC13D, UBA7, SERPINB8, SMARCA2, MYO15B, RELT, FUT4, PPP1R18, TNRC18, AHNAK, RILPL2, MYO1G,
PARP4, ITGA4, HIPK1, FAM117A, LENG8, KLF13, PML, P2RX1, EMILIN2, EML3, RIN3, ADCY7, TPM4, ANXA11, INPP5D, ATXN7, MSRB3, PIK3CG, RIPK2, SLFN11, SRRM2, DYNLT5, TRIM25, CFLAR, SMCR8,
IL17RA, COL24A1, TMEM127, ZYX, TRIM56, DRAM1, NFAT5, KCNAB2, UBASH3B, CREG1, MED12, LMO2, MGAT1, CGGBP1, ACTR2, HHEX, STIM1, DNM2, PER1, TGFBRAP1, IFI16, SF1, ADGRE2, HACD4, KLF6,
SRCAP, SLC12A6, PSTPIP2, AFF1, ITPRIPL2, RFX8, TNFRSF1A, GIT2, VAV3, PPM1F, SNTB1, SH3TC1, ELK3, AMPD3, MYOF, SH3PXD2A, REL, CREB3L2, ERG, GAK, TPP1, WIPF1, PIK3AP1, HSH2D, CPT1A,
BCL3, CD84, TLR2, WDR81, MED15, GLIPR1, ERAP1, AP5B1, TICAM1, TRPM2, CAST, SLFN5, NRIP1, KHNYN, WDR1, HGSNAT, PTPRE, ZC3H12A, TAGLN2, LRCH4, NIN, TYK2, MAPK14, AKAP13, ZEB2,
ZFP91, FAM91A1, AKR1C5P, IKBKB, ANKRD13A, ACTN1, SUPT6H, DIAPH1, MLLT6, FERMT3, CPA3, DTX3L, ANXA1, SMIM3, SUN2, BTK, NCOR2, TAB2, FMNL1, GFI1, SEC16A, SH2B3, ARAP1, OSBPL3, HMGB3P20,
EP300, CD302, NLRC5, RCSD1, ATXN2L, SLC8B1, RNF169, OSBPL5, RBMS1, RPS6KA4, SP100, RNF213, CUX1, SEPTIN6, PNRC1, EPG5, JOSD1, BHLHE40, TMEM63A, ITPRIP, CLEC11A, RIPK1, MAFG, MFSD1, KMT2D,
ZMIZ1, NBPF10, FNDC3B, FLNA, LIMS1, PDCD6IP, APOL6, LYN, CAPN2, XYLT1, ZDHHC5, FHOD1, SLC38A10, APBB1IP, ARHGEF1, HNRNPUL1, ADPGK, PTP4A1P3, UBR4, NPLOC4, DOCK10, STOM, IGSF10, PPARD, C3orf80

Transcription factor: RUNX1 (RUNX family transcription factor 1)
